# accessory spleen

Organism: Mus musculus
Source: Mouse Genome Informatics, Mammalian Phenotype annotations of single-gene genotypes

the splenic tissue is divided into equal masses; often related to situs inversus

Genes whose perturbation gives this phenotype (8):
- Cfc1 (cryptic, EGF-CFC family member 1): Cfc1<b2b2736.1Clo>/Cfc1<b2b2736.1Clo>
- Lefty2 (left-right determination factor 2): Lefty2<tm2Hmd>/Lefty2<tm2Hmd> PMID:11703930
- B9d2 (B9 protein domain 2): B9d2<tm1a(EUCOMM)Wtsi>/B9d2<tm1a(EUCOMM)Wtsi>
- b2b2736Clo: b2b2736Clo/b2b2736Clo
- Megf8 (multiple EGF-like-domains 8): Megf8<hlb611>/Megf8<hlb611> PMID:19218456; Megf8<hlb611>/Megf8<hlb611> PMID:18043505
- Cep290 (centrosomal protein 290): Cep290<b2b1454Clo>/Cep290<b2b1454Clo>
- Mks1 (MKS transition zone complex subunit 1): Mks1<hlb614>/Mks1<hlb614> PMID:21045211
- Dnah11 (dynein, axonemal, heavy chain 11): Dnah11<b2b1289Clo>/Dnah11<b2b1289Clo>

Identifier: MP:0003342
Parent terms: is a abnormal spleen morphology
